Relations of Homo sapiens KLK11 in curated interaction databases, through Pathway Commons

KLK11 interacts with AP3S1 (IntAct/BioGRID) [PMID 26186194, 28514442, 33961781]; CCR1 (BioGRID) [PMID 33961781]; CHD1L (BioGRID) [PMID 26186194]; CHPT1 (IntAct/BioGRID) [PMID 26186194, 28514442, 33961781]; DENND11 (IntAct/BioGRID) [PMID 26186194, 28514442, 33961781]; DYNC2I2 (BioGRID) [PMID 26186194]; ERAP1 (BioGRID) [PMID 26186194, 33961781]; FAT1 (BioGRID) [PMID 26186194]; FRAS1 (BioGRID) [PMID 26186194]; FTH1 (IntAct/BioGRID) [PMID 28514442, 33961781]; GALNT11 (IntAct/BioGRID) [PMID 26186194, 28514442, 33961781]; LOXL2 (IntAct/BioGRID) [PMID 26186194, 28514442, 33961781]; MANBA (IntAct/BioGRID) [PMID 26186194, 28514442]; MOCOS (IntAct/BioGRID) [PMID 26186194, 28514442]; NEU3 (BioGRID) [PMID 26186194]; PCDH20 (BioGRID) [PMID 26186194]; POLE2 (IntAct/BioGRID) [PMID 26186194, 28514442]; PPM1B (BioGRID) [PMID 37506885]; RB1 (BioGRID) [PMID 26186194, 33961781]; RPL29 (BioGRID) [PMID 35831314]; SPINT2 (BioGRID) [PMID 33961781]; SPSB3 (IntAct/BioGRID) [PMID 26186194, 28514442, 33961781]; TBL3 (BioGRID) [PMID 26186194]; TGFBR3 (IntAct/BioGRID) [PMID 26186194, 28514442, 33961781]; TIMM29 (IntAct/BioGRID) [PMID 26186194, 28514442, 33961781].
KLK11 interacts with TUBA1A (IntAct/BioGRID) [PMID 26186194, 28514442, 33961781]; TUBA1C (BioGRID) [PMID 33961781]; TUBA4A (IntAct/BioGRID) [PMID 26186194, 28514442, 33961781]; TUBB3 (IntAct/BioGRID) [PMID 26186194, 28514442, 33961781]; TXNDC11 (BioGRID) [PMID 26186194]; VMP1 (BioGRID) [PMID 26186194, 33961781]; ZNG1A (IntAct/BioGRID) [PMID 26186194, 28514442, 33961781].